Familial Progressive Myoclonic Epilepsy
Homo sapiens, DisGeNET, curated associations

UMLS: C0751777
Class: Disease or Syndrome

Associated genes (17):
- CHD2 (chromodomain helicase DNA binding protein 2): score 0.30; CTD; 0 papers
- ATN1 (atrophin 1): score 0.30; CTD; 0 papers
- KCNC1 (potassium voltage-gated channel subfamily C member 1): score 0.30; CTD; 1 papers
- NEU1 (neuraminidase 1): score 0.30; CTD; 1 papers
- SERPINI1 (serpin family I member 1): score 0.30; CTD; 1 papers
- PRNP (prion protein (Kanno blood group)): score 0.30; CTD; 1 papers
- TSC1 (TSC complex subunit 1): score 0.30; CTD; 1 papers
- EPM2A (EPM2A glucan phosphatase, laforin): score 0.30; CTD; 1 papers
- GOSR2 (golgi SNAP receptor complex member 2): score 0.30; CTD; 0 papers
- CERS1 (ceramide synthase 1): score 0.30; CTD; 0 papers
- AFG3L2 (AFG3 like matrix AAA peptidase subunit 2): score 0.30; CTD; 1 papers
- SACS (sacsin molecular chaperone): score 0.30; CTD; 1 papers
- CLN6 (CLN6 transmembrane ER protein): score 0.30; CTD; 1 papers
- PRDM8 (PR/SET domain 8): score 0.30; CTD; 0 papers
- TBC1D24 (TBC1 domain family member 24): score 0.30; CTD; 1 papers
- LMNB2 (lamin B2): score 0.30; CTD; 0 papers
- NHLRC1 (NHL repeat containing E3 ubiquitin protein ligase 1): score 0.30; CTD; 1 papers
